# uterus interstitial leiomyoma

Organism: Rattus norvegicus
Source: Alliance of Genome Resources disease annotations
Evidence codes: IEA electronic annotation

An uterine fibroid that is located within the myometrium.

Associated genes (1):
- Bcl2l1 (Bcl2-like 1): marker via orthology, IEA based on BCL2L1 (Hsa)

Identifier: DOID:13955
Synonyms: intramural leiomyoma of uterus
Parent terms: is a uterine fibroid
